Set: RXRG
Species: Homo sapiens
Database: Harmonizome dataset JASPAR Predicted Human Transcription Factor Targets 2025
Description: retinoid X receptor, gamma. This gene encodes a member of the retinoid X receptor (RXR) family of nuclear receptors which are involved in mediating the antiproliferative effects of retinoic acid (RA). This receptor forms dimers with the retinoic acid, thyroid hormone, and vitamin D receptors, increasing both DNA binding and transcriptional function on their respective response elements. This gene is expressed at significantly lower levels in non-small cell lung cancer cells. Alternatively spliced transcript variants have been described. [provided by RefSeq, Jun 2010] (NCBI Entrez Gene Database, 6258)
Link: https://ncbi.nlm.nih.gov/gene/6258
Set type: transcription factor
Association: target gene-transcription factor associations predicted using known transcription factor binding site motifs
Measurement: association by computational motif search

Genes (2500):
H4C15, SYCE3, H2AC11, H3C7, CHMP1A, SPATA33, SLC39A13-AS1, CRELD2, POTEB3, FAM25G, PRR20E, SHOX, GRK2, LEPROT, ASMTL, TSPY10, H2BC4, SBNO2, NLRP4, IL25, ALG12, S1PR4, EMC10, CDC42EP5, TMEM82,
KCNH8, PLAAT4, CCER2, CYP27B1, BPIFB2, FBF1, GNPDA1, GALP, MYZAP, TRIM6-TRIM34, GOLGA2, GDNF, DUT-AS1, SHPK, TAGLN2, IL9R, MRRF, SPNS1, SMOX, P2RY8, ALPK3, NAPSA, DNMT3L, RANBP17, SERPINC1,
AGXT, SYNGAP1, HACL2, BGN, RBM3, OR56A5, SLC35G5, LHFPL5, CLSTN1, TBC1D3I, TBC1D3G, RBM18, TFPI, TLX2, MYL11, ARPIN-AP3S2, SLC38A1, SLK, SLPI, PNKD, FANCD2OS, KCNN4, SRRM5, POLR1D, RIBC2,
SMC1B, TMEM259, RGPD3, UNC45B, TPRN, PLA2G4E, MAGEB2, PDCD1, TSPAN32, JDP2, SPANXA2, TEN1, PKMYT1, LDLR, SLC38A3, CPA1, MRPL36, FAM221B, KRTAP2-3, CTNS, SLC23A1, H3C13, MFSD6L, RPIA, BOLA2B,
REXO2, SYCP2, MED12L, KCNMB3, HOXB1, ZBED1, DHRSX, TACR1, UNC13D, CIRBP, NMRK2, FKBP2, CCR7, SPDYE8, KATNA1, PEMT, POLRMT, PTBP1, FAM174C, FUNDC1, VCL, PLPPR2, C1QTNF1, MKNK2, GJB4,
PDE4C, ITGA2B, MRPL4, HOOK3, PON3, GOLGA8Q, SNRPD2, PTGES2, ASMT, CT45A8, CLEC4F, OR4C5, USHBP1, RETN, IGF2, VDAC2, PPP1R14D, TRPM2, RASSF3, FCMR, SFTPA2, RNASE8, EIF2AK3, NRP1, IER3,
NFYC, ALDH6A1, TTLL10, TNFRSF10C, TMPRSS2, PRSS56, ZNF491, ZNF212, LINC02762, MYO7B, RPS28, ZNG1A, RHOD, NSMF, ECHS1, NUDT1, MRM2, CANT1, PLIN4, SDHAF4, C1QTNF4, LDLRAD4, ITGAX, CLIC4, GPNMB,
TMEM38A, GLT6D1, BRD2, PDE4A, COPS4, DIRAS1, PXDNL, PHF7, KCNK4, S100A7, WDR48, RBP7, NAGLU, SULT4A1, FAM234A, C1QTNF5, LRRC23, XAGE1A, TGM6, USP37, C5AR1, TMEM208, MYD88, LYPD8, ATP6V0E1,
PCMTD2, HLA-DMA, ZNF197, RNASE12, PTPRH, MYOZ3, TMEM210, SUMO2, PPY, RABEP1, DYNC2I1, DNAAF3, PRAMEF20, OLFML2A, OPN1MW3, KRTAP10-11, GOLGA8N, GOLGA8T, SOAT2, PXDN, GOLGA8H, HSD17B4, METAP1, OR2I1, TMPRSS5,
INKA1, SBK2, TTI1, RPRD1B, CT45A10, CCPG1, PIERCE2, DYNLT5, FAM110D, TRIM49D2, CA4, APOA1, TINAGL1, TMEM278, OR6M1, MRPL37, ATP6V0C, KRTAP2-2, ODF1, MAGEA2B, PLEKHA8, ARHGAP6, DENND3, P2RX1, ERICH4,
SNRPA, IQCN, C4B, C4A, APPL2, DKKL1, PTPMT1, CELF1, NDUFS3, CAPZA2, FUT6, TEX44, ZNF441, COX17, MOGAT1, CROCC2, PPFIA3, P2RX4, MOCOS, PGAP1, KRTAP19-8, CELF3, STX1A, PTGES3L-AARSD1, PTGES3L,
ABCC1, SSH1, REC8, BIRC7, VPS11, GDF15, VPS35L, OR11H2, MAGEA9B, TCF23, CHAMP1, ACOX1, PHTF1, SMIM7, ZNF579, CHRNG, NBPF10, WDR83OS, ZC3H12D, IGFL1, CPNE2, NANOS2, CD79A, ANGPTL8, ATP5ME,
ZNF320, TBC1D3, ACKR4, NDUFA7, AGRP, BBX, OR8G3, GDPD4, PRICKLE1, GOLGA6L10, PM20D1, LIN52, EGFLAM, CGB5, BFSP2, LRP12, PITPNM1, ITPA, LDHD, NADK, TMEM89, PRRT2, MCM7, SLC28A1, RELA,
WDFY2, SLC13A4, CSAG3, GIPC3, HTR1B, FBXO6, MRGPRX1, MDFIC, FFAR2, SLC16A3, KRTAP16-1, HMBS, SYNE2, RGPD4, PPP1R27, PROC, THAP5, PNPLA8, ZNF66, ENTREP1, SMIM29, BMF, SDCBP2, HADHB, SARS1,
DPEP3, PLXNB3, TEKT5, FZR1, MX2, OR1N2, SLC51B, OR10Q1, PRDM2, GALNT5, DPP8, ALPP, MAGEB16, LMAN2, SLC29A3, MCOLN1, ELP3, TBC1D10B, KPTN, LCN12, ACADM, IL17F, LRRC28, STAP1, MUC17,
MPZ, OR2A4, CMTM7, DIDO1, SCO2, DDTL, SMURF1, KCNK18, GCGR, SCN11A, CLDN19, WDFY1, COMTD1, MRGPRD, KCTD5, ZNF676, CLEC17A, HID1, MFSD12, ZNF713, OR6T1, SDHAF1, ENTHD1, MUC12, FBL,
CCDC42, ARHGAP36, MYSM1, RBM14-RBM4, PKD1L1, PSMA3, TRIM26, PARP12, CCDC144A, ATP5MGL, MTMR1, RCN3, PCDHB11, RAB11FIP3, UROS, BCCIP, UBOX5, SPACA4, IFNL2, FAM53C, AP5S1, PARP16, SYNPO2L, PCDHGA5, NPPB,
SMIM5, KCNK7, RNF207, ANO9, KLHL30, RNASEK, PUM3, RNASE1, CARMIL2, NELFE, SKIC2, ZNF837, POU6F1, MPP2, OBP2B, NLE1, EDDM3B, GLRX3, PRMT1, ST14, CSKMT, MC1R, SOHLH1, ZNF282, CYP3A7-CYP3A51P,
AKAP17A, GOLGA8J, LINS1, HUS1, POLG2, KIRREL2, NBR1, POLR1A, ADAM11, IL3RA, PPAN-P2RY11, PSMB11, ZNF714, MAIP1, ARHGAP33, VWC2, SYNGR4, TMEM143, ATP5PO, CORIN, SLC25A35, SEC14L3, LGALS14, HDAC6, DUSP22,
CCRL2, OGFOD2, EEF1AKMT3, SIRT7, MYCN, GIMAP4, TRIM72, MMAA, TAC3, BBIP1, BPIFA3, SH2B3, S100A9, PRODH2, PINK1, SPATC1, TSLIG3A, CSTB, ACTBL2, BAZ1B, PSMG1, SLC4A3, SEC22B, LGALS3, NDUFS6,
PRKCA, TMOD3, MINDY1, PRUNE1, SOFU1, FZD9, FGF13, KCNC4, GPR151, CMIP, OR2AG1, ZNF395, AGMAT, KRT36, CPZ, MRPL55, MTA1, SP2, BAAT, OLFM4, DNMT3B, NAIP, MPP3, KRT84, MGST2,
TBX5, TRPV4, CYP11B2, CCNE1, NSFL1C, GDPD3, SNRPF, MESD, EFS, KPLCE, FKBP14, LOXHD1, RUNDC1, ETNPPL, CHRNA6, SULT1C4, TOPBP1, ABCC2, AMT, PRKD2, PYGO2, ZNF574, MRPL42, SELENOP, MUSK,
MTCH2, MED27, C1QTNF9B, UXT, SLC39A9, GTF2H4, CYP11B1, XDH, KLHDC9, MYORG, OR10G2, GRAMD1A, OGFR, SCGB1A1, PPP1R12C, SERPINB1, SWI5, CAPN11, MOGAT2, ITGB5, UBXN10, N4BP1, PHF12, ENTPD7, HYAL2,
NR1I2, GOLGA6D, GOLGA6B, GAGE12B, SKI, SLC11A1, MAST2, SSR4, RNASEH1, GABARAP, HEATR5B, RBM6, GOLGA6L7, PRPH2, GMNN, ZMAT5, APOBEC3G, TGM2, FAM219B, SPATA45, GNAT2, ZNF675, TBC1D26, CLIP3, TMEM205,
TMSB15C, PHGDH, INSR, CFAP73, SLC22A12, PAIP2B, MT1F, APCS, LTB, NIPSNAP3B, TM9SF2, PIP5KL1, TMEM179, ENTPD1, CCR3, METTL27, NAGA, MAGEA12, CSAG1, HNRNPCL4, ASF1A, EPX, STK4, SPON2, GML,
VPS72, MATN4, TMED7-TICAM2, CT47C1, TBC1D3B, TXNL1, TBATA, MINDY4, PAPPA, TBC1D3L, ACTG1, MICOS10, TXNDC11, RSAD2, DCP2, NME6, OR2S2, LMTK1, CIZ1, CDK15, KATNAL2, NAT14, NDUFB8, CDK12, ANKRD13A,
NOL12, TMEM79, GTF2IRD2B, DNAJC5, RNF138, SERPINA3, SLC5A5, EPHA5, CCIN, LARP1B, CA5A, DNAJB9, GAST, EIF3I, ART3, AREG, UNC5B, S100A1, RPL39L, DSN1, AFTPH, SLC19A1, ISCA2, KIAA1671, FMOD,
LMF2, ZBTB43, FUT3, SLC34A1, CCDC93, TPPP2, MEN1, TRIM45, KCTD11, ACCSL, ADGRG7, DPH1, LCE1E, C2CD2L, POLR2H, MAGEA6, MAGEA2, STEAP3, ERAP2, PRKAG1, SLC16A12, EPPK1, TCAP, SPATA12, ROMO1,
CRIPTO3, FCHSD1, SIGLEC16, TUSC2, IL27, PPP1R35, SBDS, CCDC187, WNK2, UAP1L1, CSNK1E, FAM90A1, CD1E, MUC3B, CENATAC, TMOD1, ZNF260, CNN1, CDRT15, TCEAL6, TLR10, OSBP2, F8A2, F8A1, OR2M7,
CCL14, ZMYND12, AGAP9, POLR1B, H1-8, SRMS, BRWD1, NOP14, TMEM238L, ZNF575, AMIGO2, CCDC86, SCT, DUOXA1, ENPP6, TRIM49, ANKRD33B, CXCR1, NANOS3, RIPOR1, TBC1D2, NUDT19, SYT12, DLK1, PRSS48,
VMAC, ZNF208, IRAG1, SHTN1, CD200, TANK, KPNB1, EIF5AL1, LRCH4, IDNK, DKC1, LAMTOR2, RBBP8, SMOC1, BLVRB, CCNF, RCAN2, AVEN, CAMTA2, BEST1, LANCL3, PNLIPRP2, RXRA, DMBT1, KRTAP12-4,
PXMP4, MYDGF, FASTKD5, GATD1, ACOT8, BAG1, APOL4, TCF19, CCHCR1, ATG101, MFN2, SECTM1, NOBOX, TTC23, PRKDC, MCM4, SBF2, ERO1B, MYOD1, TBX10, NAF1, PIKFYVE, PPP1R9B, LRRC55, CHRNA4,
SYNDIG1L, IL1RN, AMN, SH3BP2, FAM246C, FAM246B, ART5, MELTF, RSPO1, RPLP2, PADI2, H2AJ, HDAC10, SPMAP2, RANBP1, ACKR3, SSX2IP, MAN2B2, GOLGA8S, MAPK1, ANKRD35, DESI2, TUT4, RELL2, TSPAN16,
DLL1, ITLN2, ARHGEF7, SHANK1, SUOX, KCNQ3, ZNF785, NLRP3, AKAP8, SYT3, MRPL43, C1QTNF8, SERPINA2, PIWIL4, ZNF367, ANKLE1, AQP6, RRP1B, ZNF724, AIMP2, USB1, LRATD2, MAP4K3, CACNA1G, PFAS,
CACNG6, RAB3GAP1, RAB11A, RAB25, PTDSS2, CNIH2, CYP1A1, SPACA9, ANO1, DUSP13B, NCR3LG1, IL1RAP, KLF18, DPH7, POLM, ZNF160, RBL1, CYB5B, PSTPIP2, ARHGEF1, GABPB2, WDR45, CCDC8, CERS3, RNASE6,
FGFR3, SLC48A1, CD207, H2AP, TSTD1, SYNGR1, ARHGDIA, DPF1, RBFOX3, PDIA3, NCCRP1, RNF125, ZNF394, ACOT2, RIOX1, SNRNP35, COQ6, BTBD19, NR0B1, PSMD8, MAVS, IFFO2, SLC25A3, TBPL2, GPHN,
NDUFAB1, PIGF, PIWIL1, SLC4A2, EPAS1, TCEAL1, CCL15, ZDHHC22, LDB2, CHI3L2, SMYD5, GGT6, PRKG2, WBP1L, MGAT4A, MPG, CNOT9, SLC12A5, LLGL1, ABHD17C, CT45A7, PCCB, CENPS-CORT, FAM234B, PDGFC,
RMND5A, AWAT1, BHLHA9, PRR3, DERL1, MARK3, LRP5, IFITM2, COL1A2, SMIM26, GGTLC3, OR4F29, OR4F21, OR4F16, SLC2A6, PRSS3, GLRX2, PHF2, FABP1, KATNB1, GOLGA6A, LIF, SLC22A14, PINX1, CIMAP3,
KLHL35, PPFIA4, DUSP3, COX7C, CTDNEP1, ASS1, USF3, FNDC1, LHB, FANCD2, TMEM45B, NXPH4, LYSMD4, LPCAT3, LNX1, SYNDIG1, ZNF85, ITPR3, CCDC141, OR2AG2, OPRM1, CBLIF, APOC3, VASP, CD22,
GKAP1, PADI1, ADCK5, CNTD1, COA3, RNF2, KRT7, OR1S2, HERPUD2, DYSF, MTMR4, PGAP3, TNS1, CTSH, ADAP2, TEFM, SHKBP1, TRAPPC3, LCN2, MEIOC, SMIM33, B3GLCT, NEMF, OR10AD1, FUS,
ATP4B, TNNI3, GRK7, FSCN1, LIG4, SSTR4, AQP12A, CIB1, AMBRA1, IGLL1, CABLES2, SYS1, CD7, HOXD4, TRAPPC9, ACD, BUB1, RNF4, SFT2D3, DCST2, DCST1, PRR23D2, SLC35G3, NOTCH2NLB, ACTR6,
MAGEA11, FAM193B, INSL3, ATP5MC3, POU1F1, IGFALS, TMEM8B, HSPE1, KRT4, SMIM22, SEPTIN12, SLC2A11, CDH5, TEX261, PCDHGB1, VWA5B2, SUCLG2, BICDL2, SYNE3, CEACAM21, CD300LF, PENK, ALOX5AP, BCL2L14, MRPL41,
TFPT, CORO1B, EVA1A, MTARC2, PPP1R16B, NDST1, CDHR5, TM4SF19, MAP3K13, HINT2, GLTPD2, TRUB1, SLC25A34, SNX6, VWCE, STIMATE, STIMATE-MUSTN1, ATG9B, CCDC154, TRIOBP, CHEK2, CFAP43, GNRHR, RNF223, NAPEPLD,
MAGEB6B, KLK13, IFFO1, NOSTRIN, EML6, RGL4, ENY2, ZNF681, PHKG1, PTCD1, OR1E1, ABCC10, OR2W1, ACSM2A, NATD1, CCL5, COX10, MAGEE2, DUOX2, NKPD1, TRNT1, ACTL6B, ZNF101, FBXL15, FAM135A,
CAMK1, AKR1C4, CNKSR3, ZFP1, CRHBP, CARNMT1, SPANXB1, CEP152, ZBTB12, UROD, ERH, CKB, TSC2, PMF1-BGLAP, PANK2, S100A4, S100A3, CRTC3, TRIM58, SEC63, ZFP92, CABLES1, VPS25, SLC39A2, FMO4,
MLST8, CSRP2, TRMT2A, NAV1, CSF3, ODF2, CCDC66, HTR1F, LAG3, SCGB1D1, SDF2L1, OR56A4, ZW10, PRKG1, GOLGA8G, FIGN, SLC25A31, ZRSR2, AURKA, CSTF1, WDR25, TIGD1, EIF4E2, ACOD1, SLC9C2,
ADM, SLC39A5, SLC17A4, TGFBR3L, MATN3, PHF8, ATAT1, ZBTB38, IL34, SLC36A2, OVOL1, KLKB1, PNPLA3, DPEP2, PPARA, COQ8A, HBD, SHPRH, OR8B4, MEAK7, NVL, CCDC88B, NCF4, TGM7, SLC22A17,
MAGEA3, ZNF606-AS1, COX20, PIGR, ARMCX1, LHX4, SPAM1, ADH7, TRPM5, CRIP3, PTGR1, B3GNT2, MT1H, GID8, SOX10, RNF123, KANK2, TVP23C-CDRT4, JMY, GREP1, TM2D1, ACHE, LONP2, ATG2A, BRD10,
PRKCQ, TMEM123, RNFT1-DT, PAGE4, BAG5, MAF1, ANKDD1B, SARM1, CARD19, ATP5F1B, MOSMO, CD320, CD5L, ZBBX, LRRC51, LGALS9C, GPATCH11, BORCS7, LETM1, GTF2F1, MRPL14, FOXM1, TULP3, ITIH2, SCIMP,
MAP1S, ECSCR, WFDC13, IRGC, SLC22A7, FAM237A, SLC23A3, KLC3, NSUN4, SPAG6, MAGI1, ABCF1, LTV1, RBM39, UCKL1, CKMT2, DNAJC16, KRT79, ZNF177, TEX36, MTPAP, ANKRD60, YWHAQ, IRF7, TSC1,
CEACAM18, QARS1, GPC3, ATOH8, TRAPPC6A, CCDC185, ARK2C, DLST, CCDC70, ZNF768, TEX13B, BCAS1, GRAMD4, MRPL3, SPATA25, GUCA2A, CEP70, ZNF221, OR10S1, ACSL6, AMMECR1, GNG5B, NEUROG3, FASTKD1, CSF2,
EME2, DEFB105B, RRAS2, COL25A1, SCN4A, MYCBPAP, GUCY2C, MMP12, DPPA3, GPR107, LCE4A, INTS5, LDAH, PGGHG, TMEM219, CTAG1A, USP43, RBM15, CEP85, DNALI1, ZNF501, PIGQ, NHLRC4, RAB33B, HERC3,
GNAI2, ETFB, SLC39A1, GNA14, CHRNB1, SNAPC5, NQO1, CCL3L3, ENTPD6, PPRC1, RAX2, GGCT, LY6G6F, PGPEP1, PPCS, NUTM2B, NUTM2A, AGA-DT, GOLT1A, IQCF5, CCNB3, GPR35, GDPD5, NFS1, GNL3,
HAUS5, ACSM1, MYH3, NIPAL2, CST5, TMEM120A, ANKMY2, ZUP1, CCND2, ARHGAP30, THOC7, CDC45, UFD1, PALD1, SEC14L2, CYCS, RRP7A, PSMA4, TRMT44, PLEKHB1, AGBL2, HTR7, CALN1, TFDP2, PRPS2,
CCL3, BCL11B, CLEC19A, SLC2A12, CALB1, NLRP14, ZNF214, CADM4, PRAMEF1, PRR30, PAWR, CNOT6, IFITM1, FCHO1, RFPL1, CENPE, RNF20, ARG2, OR13J1, RLIG1, EPHA1, ZBTB34, PLPP2, FADS6, PCID2,
EGFL7, SPTBN4, TREML4, ABHD16B, PLAAT2, TUBB, CCL1, OBP2A, KIF15, MAP4K5, UBAP2L, TTYH3, ZNF761, DNAAF2, TSKS, ASF1B, UBB, DUXA, ELOF1, TMEM134, ETF1, OR8D2, SMG5, CTBP2, PDHX,
OBSCN, NR2C2AP, GBP4, GPR25, ZNF185, DEFA4, GPM6B, CDRT15L2, LILRB4, LMNB2, PNISR, MMP24OS, KCNH6, LPIN1, ANKK1, GJA8, UROC1, OGDHL, TMEM268, TWF1, IKBKG, METAP2, OR4K5, NDUFB2, PLK5,
SERP2, CD8B2, GIMAP1-GIMAP5, ABCA4, CFAP418, ST6GALNAC4, EML2, ADPRHL1, AP3S2, SLC10A3, LIMK1, HSPB8, GYS1, EID3, AJM1, CARD14, ZNF616, LENG8, ZNF280D, PI16, MASP2, HSP90B1, MAPK3, ANTKMT, LACRT,
VAMP1, TMEM201, VPREB3, AGXT2, OR4K3, MAK16, TRIM29, TIPE2, LOC102724652, ODF4, NUDT22, CATSPER1, MARCHF10, LGALS7B, SLC14A1, CTTN, CYP4F12, VPS28, ACADS, TTLL1, TMEM236, CPED1, MOGS, TXNRD1, IL17RD,
OPN1LW, COQ3, TRPV3, DNTTIP1, UPP1, PRDX1, KLF17, RAB3D, SCYGR1, ARHGDIG, CAMSAP1, ZNF91, ECM1, PGAM4, BLTP3B, RNF212B, AARS2, COBL, LILRA5, CCDC74B, PRDX4, BTBD16, OR2B6, PDE5A, GBA1,
PJA1, SLC35E4, HGFAC, DNPEP, CAPN8, LY6E, ACVR2B, TG, MMP1, MICALL1, LCE3A, ST8SIA5, PAQR8, KRTAP5-7, BBS1, MS4A12, FYCO1, TOPORS, ZNF707, SCNN1D, CIMAP2, FIBP, SYT17, MLXIPL, MID1IP1,
OR14A16, PYCARD, HDAC11, ID3, MSRB2, MYH8, SNRNP25, MT3, ADRB3, TYW5, EPOR, DPP6, LENEP, TSSK6, SNAPC2, SMYD1, PGLYRP4, MAGOHB, BLK, PMS2, PLOD1, NEUROG1, H2AC4, PTRH2, MRPL20,
PLA2G6, NR1H3, ZRANB1, B4GALNT2, BATF2, PCDHA4, FOXN4, NECTIN2, HS3ST6, EIF4G1, KCNC3, TSPYL5, CDCA4, ASCC2, ATF7, SLC6A4, QPRT, ZNF14, DHRS7B, TPPP3, BAD, RHBDL3, MYBPH, NCR3, TRIM65,
SYT8, PERM1, RTN4R, RAB3A, LRRC37A3, CXCL10, SH2D3C, COASY, IZUMO4, AURKAIP1, GOLGA8F, TMEM95, DENR, CAB39, GOLGA7B, PRSS35, TIRAP, CDPF1, LSM12, ACBD3, SPMIP11, KDSR-DT, YOD1, STK11, ARPC1B,
MTOR, CRISPLD2, OR10G6, OR5AU1, ZNF443, TGIF1, INTS8, YWHAB, DNM1, HLA-E, P3R3URF, LNCEGFL7OS, EIF4H, NDUFAF3, LCP2, CRACR2B, TARS3, HDAC3, CNDP1, ATG7, PTPRU, KCNQ4, HIC2, ATP5MK, KLK8,
CD33, PRKCZ, XKRX, DUSP11, LRIF1, CCDC12, DDOST, SAA2, CLEC4D, CDC42SE1, CWF19L1, RBAK-RBAKDN, CYS1, PLCE1, DEF8, MZT2A, CCDC175, ZSWIM3, SPDYE3, ACTL7B, OXSR1, OR2A12, DHRS7C, FAM3C, KCNJ11,
H2BC13, SPDYE13, NUAK2, SASS6, MDM2, PSMB10, DDX39A, AURKC, RAB3IL1, CPA4, TERB1, DEK, ASCC3, MIGA1, SCFD1, MTURN, PRSS41, SLC12A6, LSM14B, BGLAP, SHLD1, UPK1A, ZNF814, PARD3, SPDYE2B,
SPDYE1, SPDYE2, GPR42, PPP1R16A, SERHL2, CPLX3, FAAP20, HOOK1, NHERF2, GTPBP6, RDH14, SAMD8, RABGGTA, ARL11, GALM, UQCR10, SUN1, MRPL13, ANK3, SHCBP1, XKR9, LACTB2, RTF1, PIGM, LSP1,
PIWIL3, AHCYL2, SYNJ2, AURKB, MMP23B, NRSN2, GET3, RAB41, DEFB136, MICALL2, NECTIN4, SEC23A, E2F1, GAPDH, BRCA1, PLP2, ZNF211, FGF22, MADCAM1, CYSRT1, MAP2K5, ANXA8L1, CXXC5, TRIM60, UCP1,
SLC2A3, QTRT1, GNA15, ZNF543, MBD3L3, OR6J1, SPATA31C2, GLS2, CCDC9, ZFC3H1, RNASET2, PDLIM3, SEC14L6, GPR179, CBLN4, ABRAXAS2, POLR2J3, UBL4A, LIMS2, SLC5A6, PKP4, ZNF512B, CRIPT, NR2C1, LARGE2,
UCN, NT5DC1, MYBPC3, SEC24C, ARMH3, EDEM2, STRA8, CTTNBP2, OPN1SW, PAQR4, PSORS1C2, TCF7L2, SPACA7, ZNF296, JTB, NTMT1, CARM1, TINAG, TAAR5, TSKU, RASGRF1, EDN3, CEACAM19, BPIFB4, EHMT1,
MT1B, OR11H6, CYP2C9, TCTA, ITGAL, OR10K2, CCL23, GBA3, NCOA2, EIF4E, LIPF, PSAPL1, LTBR, EPS8L3, USP6, SLC38A6, TRMT5, KMT5A, PEF1, RAB13, CYP2C19, MARVELD1, MAGEA9, DUS1L, ID1,
MBNL2, CYP4F11, LGALS16, ADCK2, PARVG, NIBAN3, SUCLG1, IFNGR1, TIA1, LIN9, LOXL2, NHSL3, MFSD2B, PECR, SPINT4, ITFG2, BHMT, FAM117A, CLSTN2, KYNU, PRAM1, SEMA4G, ROM1, APOE, SIRPB2,
PNLIPRP1, CPNE1, MAP7D1, CSGALNACT1, MAST4, FGD2, TBC1D25, OR5B3, OR52K2, PLCB2, OR13C5, PRELID3B, ETDB, CTNNA1, OTULIN-DT, ALDH3A2, TSPAN18, MIOX, RAB26, CLRN1, UPF3A, NR5A1, GOLGA8R, GOLGA8O, FHAD1,
PHLDB3, PARP3, OR52I2, SMIM36, RPP21, DUSP12, CPT1B, SALL4, MED12, OR5M11, CDIP1, IGFN1, PCDHB7, HLA-DOA, KCNJ4, TIGD3, GRIA4, ZFPM1, NR0B2, LDB3, LRRC47, MCPH1, POMGNT1, ADGRV1, GUCA1ANB-GUCA1A,
MPND, EPHX4, GOLGA4, RALGAPA2, INTS7, DTL, NAT8, SRL, ZBTB45, ARMCX5-GPRASP2, COL6A2, SSU72L4, COLEC12, PSME1, GOLGA6L2, KLHL10, GGT5, ZNF692, GALNT3, ZNF605, CHFR, NKX6-1, FGF10, NSG2, SPAG17,
RLF, OR5D18, SLC35D1, MAPKAPK3, PRR15, NAGPA, EEPD1, DUOXA2, CRHR2, USP32, KCNK16, WASF1, CDC40, HIVEP2, SDHD, TIMM8B, COQ9, CIAPIN1, PRAMEF26, MYPOP, MTMR9, S100A5, HSD17B7, BEND2, PRSS16,
MYBPHL, CASS4, MIPEP, ERVMER34-1, PRAMEF11, PRAMEF4, ZCCHC17, SNRNP40, FXR2, CDC6, KDM2A, TNN, CNRIP1, LDLRAD2, SPTSSA, CIMIP2C, PLIN5, GAR1, HMOX2, LRCOL1, ABHD13, IER2, STX10, RSAD1, DEFA1B,
DEFA3, DEFA1, SLC13A1, SLC6A7, ARMC6, SYT1, NPY4R2, PEX12, RAI1, HSPE1-MOB4, SYCE2, ATP7B, SLC16A13, UTS2, CLEC18A, OR51B4, LPP, CREB3L3, PDZK1IP1, OR7G1, MFGE8, XAGE5, PRPS1L1, SEMA3F, MFSD2A,
ADAMTS13, STAMBPL1, BCKDK, FLAD1, COXFA4, ADAT2, PEX3, FITM2, ISL2, CMTM2, UFM1, GLYR1, PMPCB, LAYN, BRSK2, PRPF31, SLC51A, ZDHHC19, SPATA7, TSLP, TMEM202, GJB6, MAGED4B, GPRASP2, PGAP6,
OR1A1, STPG3, PPARD, ADNP2, CYP19A1, POMZP3, KIF5A, SP140, ATP2B4, SLC10A5, STK24, CALHM3, UTP11, OPLAH, GJA4, TNS4, REC114, GMPPB, SULT1C3, SLC12A8, CDCA3, SEC61B, SH3RF2, KLF1, OR1E2,
QNG1, OR51F1, NEK6, CHCHD5, PRKACG, UGT2A2, FAM240B, HSD3B7, LPIN3, UNC13B, CYSLTR1, SH2D1B, SLAIN1, PLA2G2C, KLK11, TMEM215, APOC1, MAGEA4, TFF3, CALML3, ABI2, CD180, FOXR1, XYLT1, FA2H,
MSMB, DENND10, PROP1, ZBTB48, CFHR5, IFRD1, KIRREL1, RAB3GAP2, AGAP5, TOM1, EMP3, ELP2, LILRA1, PRAMEF2, FAM81B, FGFR4, IDH1, SUN2, DNAL4, DGCR2, ATRX, SPDYE5, CRYGN, IL5RA, CCDC62,
AKR1C1, KISS1R, ZBTB1, CFAP44, ZKSCAN2, SMOC2, RLBP1, TMEM26, TYROBP, CYP4F22, CAPN1, RXYLT1, IFT20, LGALS13, DRD1, VNN1, TOP2B, KCNAB2, VPS39, SPMAP2L, USP39, STON1-GTF2A1L, FERRY3, MARCO, NUP188,
DHDH, TSSC4, SYN3, DPEP2NB, UGGT2, ZNF839, KLHDC8B, CKAP5, TARP, SIGLECL1, TSSK2, IFNA2, IFI27, CAPN10, GM2A, KLK12, OAS1, MPC1L, FMC1-LUC7L2, RPS6, ABI3BP, EAF1, CLIC3, MYLK2, CMTR1,
NIT2, TPCN1, DRC10, TREH, PACRG, KRABD4, NSUN6, SPINDOC, SDSL, GTF3C2, SSU72L2, SSU72L1, MUC7, ZBTB37, FDXACB1, ZBTB42, HOOK2, ZCWPW2, AMMECR1L, KIF17, AAMP, DRD5, GOLGA8K, USP17L7, ANKRD18B,
PRSS50, SPDYE21, NRN1, TMEM247, TYW1B, PRB2, SLC5A9, RAB17, LAMP1, MAP4K2, RRP9, IGSF21, SPSB4, AEBP2, STOX1, CAB39L, ANKRD9, MUC5B, RTCA, TBC1D7, RNASE7, RBM5, POLD1, PLET1, SAXO4,
PALLD, PABIR2, MIA3, PIGA, NECAB3, CENPK, PPWD1, GABRP, APLP2, GPR142, NRXN3, ANKRD40CL, SACK1A, RNF38, SHISA5, SFXN5, SERPINA10, METTL14, FRMD1, GEMIN7, SGSH, ANO7, HSPA5, OR52B2, MORN2,
DHX57, SMARCA5, CHRNA3, NPW, ZNF665, TRMT11, GALNT12, SGCB, LOXL4, BSDC1, NSA2, RAB21, HSPB7, KRT5, LZTS1, CHCHD3, OR52H1, TSNAXIP1, RANBP10, SLC4A1AP, HINT3, CAMK4, SIAH1, USP11, TXNDC8,
ZNF100, ACOT1, TCAIM, FUT5, ZNF615, ARSA, LRRFIP1, UACA, PRDM13, TMEM182, SLC67A2, PMEPA1, MICAL2, SFTPA1, RPL34, KRCC1, CA9, ADCY5, TRPM1, TARBP2, TSPAN10, MOCS1, APLNR, OR1F1, OIT3,
GUCY2D, ANLN, MATCAP2, ASB4, RAB43, SCAMP1, ZNF583, OR8B12, TMCO6, BRIP1, DLGAP5, DDX56, DMAP1, ABHD4, MEX3B, B9D2, TMIGD2, ATP6V1B1, COL26A1, PROM2, PRPF18, OGG1, AK8, TRAPPC8, RDH5,
PHC2, MCAT, FFAR4, DEFB121, DMGDH, ECHDC2, LAIR1, PIMREG, DPP7, DMAC2, TMEM106A, COX6A2, ADAMTS12, SHOX2, SGPP1, KNDC1, BCR, CD37, ZSCAN5B, CCDC71L, UBP1, TMEM147, XPO1, SLC25A2, EXOSC4,
DHRS3, SLC7A4, SERF2, WNT1, LONRF1, HOXC10, BPNT1, RPL3, DCDC2B, DPM3, CYP1B1, CHRNB2, SPAG8, CDK2AP2, ALDH5A1, HECTD3, TAGLN, USP8, WDR17, IFI30, HIGD1C, TRMT1L, ADGRG5, DNAJB11, FNDC11,
NHP2, KLHL18, FMNL1, JAGN1, MAGEC1, ALDOC, PGF, CIBAR2, BTBD17, UBQLN3, TOP1MT, RAD51AP1, TMEM67, TPSB2, NTPCR, GSAP, ATAD1, FAM185A, RFX8, ERVFRD-1, BDP1, IFT172, RBBP6, DAO, ZNF623,
OR51I1, ASAH1, ZNG1B, TP53RK, ANKRD45, CCDC61, SLC7A6, SPAG4, TAPBP, CACNA1C, EI24, TMEM31, SCP2D1, LRRC31, SPTBN2, TOP6BL, SSMEM1, SH3BP1, FRMPD3, SPATA17, LAS1L, MATN1, TESC, RAD9B, AMIGO3,
SLC35G4, BRCA2, ZAR1L, ADD3, COA8, MANBAL, SDC4, SLX1A, SLX1B, OR2T5, CA2, CCM2L, SERPINE2, FAABTP, SAMD10, LANCL1, CELA3A, PIGG, ZNF721, UGT1A3, BAZ2A, PYURF, PIGY, EMC4, TENT5D,
XPNPEP3, BLVRA, AIFM2, RNF135, ZNF710, PLAU, AKR7L, APOBEC3D, CLRN2, TAS2R3, ZNF843, CD27, TOMM40, TMEM256, OGA, AGGF1, CASP9, TBC1D3K, TBC1D3E, SEH1L, SCGN, ZNF440, AKR1B10, NEB, CCN4,
EZR, B4GALNT4, ATF7IP2, DAG1, CD70, PHGR1, SMIM24, OR6X1, PANK4, ZNF133, PLK2, SAMD4A, FBXO7, HS1BP3, OR11H12, KRTAP19-7, ATP23, RASL10B, PEDS1-UBE2V1, PILRB, NUDT12, APOL2, GCSAML, DAPK2, NUTM2D,
SERPINB9, STX18, DGKA, ZNF592, RNF31, NCBP3, SLC6A17, SEPTIN6, PLA2G15, TMEM60, RERE, TTF2, EPHX3, PPIL2, IFIH1, HBZ, WNT3A, GTF2H2, NFATC3, TERT, SULT1A2, SLC7A6OS, PRMT7, FBXL8, GNG14,
OR7C2, ZNF679, DAZ3, DAZ1, CFH, TOP2A, CLPP, ASXL2, SLC2A13, ALPL, TXNDC2, ZMYND15, BRS3, ALKBH7, ANAPC4, ZSCAN5A, TUBA4A, NPTX1, ALDH1A3, TM4SF18, ADGRA1, ADM5, LRTM2, TPRA1, GARIN5B
